# Syphilitic myelopathy

Organism: Homo sapiens
Source: Enrichr library Rare Diseases AutoRIF ARCHS4 Predictions
Set type: genes associated with a disease
Resource: https://amp.pharm.mssm.edu/geneshot/

Genes (200):
APOH, ABCA2, ITIH3, AGFG2, LRP1, VTN, F7, C1QC, IQSEC1, SPOCK2, TBC1D2B, C9, ITIH2, SERPIND1, MYO9B, POR, PPP6R2, ARHGEF2, ACSL4, RP5-966M1.6, DDX17, TPCN1, GSN, FTCD, RP11-404G16.2,
C4A, ALB, FMO5, CFHR5, SNX1, ARHGEF11, UTRN, PLEKHB1, F5, TGFBR3, HPR, C3, SERPINF1, CFH, C8B, ADCY7, MAOB, C4B, PAH, C4B_2, MAP3K5, APOA5, DOCK10, SERPINA1, ASGR1,
CFHR2, TMC6, TEP1, MYRF, SEPTIN9, SERPINA7, C2, APOC4-APOC2, MLLT6, MINK1, FGG, C2orf72, ITPR2, IL10RA, SERPINA4, KHNYN, CDK18, UGT2B10, CHST15, BPIFB2, C6, PTGDS, A1CF, C1RL, CFB,
MAT1A, GPC3, GLUD1, GJB1, TGOLN2, ITIH1, SERPINF2, ITIH4, MOG, ATRN, DOCK2, APOM, CARNS1, SERPINA5, SIRPA, C8A, SUN2, WNK1, HP, ORM1, C1QB, ABCA8, ABCB4, KNG1, ARG1,
ADH1B, HAPLN2, CYP2C9, ORM2, FGB, SERPINA3, PRODH2, ADH6, TRANK1, ST6GAL1, TMEM63A, AMBP, PLG, ALDH4A1, RBL2, UGT2B4, A2M, SLC39A14, TRAPPC10, IL13RA1, SORL1, SEPTIN4, ANGPTL3, APOB, SLC23A2,
MTND4P20, RPS6KA3, APOA2, ERMN, HLF, MST1, DPYS, HGFAC, HNMT, DBNDD2, TLN1, F9, ISY1-RAB43, TMEM235, ABCC2, C4BPA, MBNL3, SERPINA11, TF, HGD, ANG, SPTBN1, HPN, AFM, ITPKB,
IGF2R, C1S, F2, AOX1, DOCK8, PLP1, FGA, SELENOP, CSF1R, MBP, PLCB2, CYTH1, FGL1, H6PD, CP, KLF13, SLC38A3, CPB2, ASGR2, MBL2, F11, CFHR4, WDR81, CYP2C8, INHBC,
KCNQ1, G6PC1, AHSG, SLCO2B1, NLRC5, ARAP1, CFI, SLC2A2, PROC, AGT, HPD, TGFBR2, ACSM5, AGXT, SEMA4G, F13B, TMT1A, RNF213, MST1P2, EPHX1, C1R, SNTB1, SLCO1B1, IGFBP1, GAA
